Relations of Homo sapiens SUGCT in curated interaction databases, through Pathway Commons

SUGCT interacts with ATP5F1C (BioGRID) [PMID 27499296]; ATP5PB (BioGRID) [PMID 27499296]; BCKDHA (BioGRID) [PMID 27499296]; BSG (IntAct/BioGRID) [PMID 28514442, 33961781]; C1QBP (BioGRID) [PMID 27499296]; CHCHD4 (BioGRID) [PMID 27499296]; CYCS (BioGRID) [PMID 27499296]; ECH1 (BioGRID) [PMID 27499296]; FOXRED1 (IntAct/BioGRID) [PMID 28514442]; GPR45 (BioGRID) [PMID 33961781]; HNF4A (BIND) [PMID 14988562]; HNRNPH1 (BioGRID) [PMID 26760575]; MALSU1 (BioGRID) [PMID 33961781]; MRPL1 (BioGRID) [PMID 27499296]; MRPL54 (BioGRID) [PMID 27499296]; NPTN (BioGRID) [PMID 33961781]; PFDN5 (BioGRID) [PMID 33961781]; PMPCA (BioGRID) [PMID 27499296]; POLDIP2 (BioGRID) [PMID 27499296]; SKAP1 (IntAct/BioGRID) [PMID 26186194, 28514442, 33961781]; TRIM33 (BioGRID) [PMID 36261009].